Relations of Homo sapiens IDO1 in curated interaction databases, through Pathway Commons

IDO1 interacts with APP (BioGRID) [PMID 21832049]; DDX24 (IntAct/HPRD) [PMID 16169070]; FBXL17 (BioGRID) [PMID 31560077]; MAN2B1 (BioGRID) [PMID 33961781]; PPP1R16A (IntAct/BioGRID/HPRD) [PMID 16169070]; TERF2IP (IntAct/BioGRID) [PMID 21044950]; VSIG8 (BioGRID) [PMID 33961781].